Organism: Candidozyma auris
Source: Gene Ontology annotations
Aspect: molecular function
Evidence codes: IEA electronic annotation

Genes annotated directly (1):
- CJI97_004671: enables, IEA

GO term: 3-isopropylmalate dehydratase activity
Catalysis of the reaction: (2R,3S)-3-isopropylmalate = (2S)-2-isopropylmalate.
Identifier: GO:0003861
Parent terms: is a hydro-lyase activity
